Organism: Homo sapiens
Source: Enrichr library Rummagene signatures
Set type: gene sets mined from supplementary tables of open-access papers
Resource: https://rummagene.com/

Labelled up (82):
- ABCG2 (ATP binding cassette subfamily G member 2 (JR blood group))
- ADAM12 (ADAM metallopeptidase domain 12)
- AFF3 (ALF transcription elongation factor 3)
- ASXL3 (ASXL transcriptional regulator 3)
- ATRNL1 (attractin like 1)
- BCHE (butyrylcholinesterase)
- BGN (biglycan)
- CAMKV (CaM kinase like vesicle associated)
- CCDC3 (coiled-coil domain containing 3)
- CCDC92 (coiled-coil domain containing 92)
- CDX2 (caudal type homeobox 2)
- CHMP3 (charged multivesicular body protein 3)
- CNTN4 (contactin 4)
- COL11A2 (collagen type XI alpha 2 chain)
- CPE (carboxypeptidase E)
- CST3 (cystatin C)
- DAAM2 (dishevelled associated activator of morphogenesis 2)
- DUSP6 (dual specificity phosphatase 6)
- ERBB3 (erb-b2 receptor tyrosine kinase 3)
- EYA1 (EYA transcriptional coactivator and phosphatase 1)
- GDF10 (growth differentiation factor 10)
- GFRA1 (GDNF family receptor alpha 1)
- GFRA2 (GDNF family receptor alpha 2)
- GFRA3 (GDNF family receptor alpha 3)
- GRID2 (glutamate ionotropic receptor delta type subunit 2)
- GSTM3 (glutathione S-transferase mu 3)
- GUCY1A1 (guanylate cyclase 1 soluble subunit alpha 1)
- HHIP (hedgehog interacting protein)
- HOXA1 (homeobox A1)
- HOXA2 (homeobox A2)
- HOXA5 (homeobox A5)
- HOXA7 (homeobox A7)
- HOXB1 (homeobox B1)
- HOXB2 (homeobox B2)
- HOXB6 (homeobox B6)
- HOXB7 (homeobox B7)
- HOXB8 (homeobox B8)
- HOXB9 (homeobox B9)
- HOXC8 (homeobox C8)
- HOXC9 (homeobox C9)
- HOXD4 (homeobox D4)
- IGFBP3 (insulin like growth factor binding protein 3)
- INSC (INSC spindle orientation adaptor protein)
- ITGA8 (integrin subunit alpha 8)
- LPAR6 (lysophosphatidic acid receptor 6)
- MEF2C (myocyte enhancer factor 2C)
- MGLL (monoglyceride lipase)
- MITF (melanocyte inducing transcription factor)
- MLLT3 (MLLT3 super elongation complex subunit)
- MMP2 (matrix metallopeptidase 2)
- MOXD1 (monooxygenase DBH like 1)
- MPZ (myelin protein zero)
- NDNF (neuron derived neurotrophic factor)
- NDP (norrin cystine knot growth factor NDP)
- NID1 (nidogen 1)
- NPR3 (natriuretic peptide receptor 3)
- NR2F1 (nuclear receptor subfamily 2 group F member 1)
- NR2F2 (nuclear receptor subfamily 2 group F member 2)
- OSBPL10 (oxysterol binding protein like 10)
- PDGFC (platelet derived growth factor C)
- PIK3R1 (phosphoinositide-3-kinase regulatory subunit 1)
- PRICKLE1 (prickle planar cell polarity protein 1)
- RASL11B (RAS like family 11 member B)
- RBMS3 (RNA binding motif single stranded interacting protein 3)
- RNF103-CHMP3 (RNF103-CHMP3 readthrough)
- SCRG1 (stimulator of chondrogenesis 1)
- SEMA3C (semaphorin 3C)
- SERPINB9 (serpin family B member 9)
- SKAP2 (src kinase associated phosphoprotein 2)
- SLIT2 (slit guidance ligand 2)
- SMYD2 (SET and MYND domain containing 2)
- SNAP25 (synaptosome associated protein 25)
- SOX10 (SRY-box transcription factor 10)
- SPON1 (spondin 1)
- TAGLN3 (transgelin 3)
- TBX2 (T-box transcription factor 2)
- TRMT9B (tRNA methyltransferase 9B (putative))
- TSHZ2 (teashirt zinc finger homeobox 2)
- UNC5C (unc-5 netrin receptor C)
- WNT5A (Wnt family member 5A)
- ZNF503 (zinc finger protein 503)
- ZNF804A (zinc finger protein 804A)

Set: PMC6101942-elife-35786-supp4.xlsx-NMP-NC D6 Vs D3 ANC-up-Unnamed 0
Study: PMC6101942
